# X-linked nonsyndromic deafness

Organism: Drosophila melanogaster
Source: Alliance of Genome Resources disease annotations
Evidence codes: IEA electronic annotation

A nonsyndromic deafness characterized by an X-linked inheritance mode.

Associated genes (1):
- CG2246 (uncharacterized protein): implicated via orthology, IEA based on PRS1 (Sce)

Further genes annotated to more specific terms (5):
- vvl (ventral veins lacking)
- Prps (Phosphoribosyl pyrophosphate synthetase)
- vkg (viking)
- Col4a1 (Collagen type IV alpha 1)
- AIF (Apoptosis inducing factor)

Identifier: DOID:0050566
Synonyms: X-linked deafness
Parent terms: is a nonsyndromic deafness; is a X-linked monogenic disease; is a sensorineural hearing loss
Child terms with annotated genes: X-linked deafness 2 (1); X-linked deafness 1 (1); X-linked deafness 6 (2); X-linked deafness 5 (1)
